Transcription factor: HMGA1 (high mobility group AT-hook 1)
Species: Homo sapiens
Database: ChEA3 tissue library, urinary
Content: genes co-expressed with the factor in samples of this tissue

Co-expressed genes (300):
HMGA1P1, KRT8P36, PFN1, CDC20, PTCHD3P2, PHLDA2, EPHA2, LDHAP4, RP11-831H9.11, RP11-104G3.7, KISS1, NUP210, EIF4A1P4, TUBB4B, NRM, MKRN2, RPL32, RP11-805F19.4, CDKN2A, DAMA-236L13.20, KRT18P28, TEAD4, SF3B4, TUBA1C, CDCA8,
KRT18P51, CTD-2278I10.6, RP5-862P8.3, SIGMAR1, KIFC1, PTPRF, HDGF, RP11-321N4.5, TFDP1, LDHAP3, COX6A1P2, CLDN9, CCDC177, RP11-760D2.10, SAP130, AC098831.4, HTATSF1P2, SLC35D3, GPR3, RUMY3, NUP62, AC018738.2, ACTB, KRT8P49, WDR46,
RPL23AP97, DPP9, LRFN4, ALG3, VARS1, ACTG1, TAF7L, CCDC85B, RP11-474G23.1, AC090498.1, YWHAH, UBE2V1, RNF26, PRMT1, DND1P1, SLC38A12, SACK1D, TUBG1, TLCD1, CFL1, TOB2P1, KRT18P40, CST6, FGFRL1, PPP1R14B,
COTL1, CHAMP1, NCLN, SMPD4, RWDD4P2, IQGAP3, ZBTB2, KLF14, TPX2, ZBTB9, AC002398.9, PRR11, RAF1, RHOQP1, DPAGT1, ZNF890P, PIEZO1, DHCR7, RP11-402P6.12, PHF19, PTBP1, LHB, HK2P1, FLII, CIZ1,
TMEM185B, IPO4, CSNK2B, LMNB2, PSMD2, AP3D1, TENM3, MAP6D1, AC006386.1, AC012005.1, RP11-386G11.11, RP11-512M8.5, SLC5A6, H2AX, SEMA7A, CKS1B, POC1A, CPA5, ZDHHC12, SRM, KIF2C, FPGS, GRIN1, H2AC10P, RP11-137J7.3,
PLK1, UBE2SP2, SLC35E1P1, RP11-240B13.2, NT5DC2, NACC1, CGB8, RP11-350O14.18, RP11-51L5.7, NUP188, HGH1, GNB1, IGFBPL1, PSMD3, ERCC2, RP11-49I11.2, KRT18, KCNS1, KRT18P19, EIF5A, FSD1, TUBB, KLF16, CGB5, RIBC2,
EEF1E1-BLOC1S5, CMTM1, SAC3D1, ALG1L6P, AURKA, UBQLN4, RP11-463D19.2, TPM3, SLC7A1, FOSL1, ACTBP1, RPS10P27, RP11-259P6.3, RAD23A, SLC25A22, PPM1G, RP5-994D16.12, CPA4, RRP9, SUMO1P3, SNRPGP2, MAST2, SBK3, CUL4A, CAMK2N2,
ARMC6, EEF1A1P5, SPINDOC, PMS2P10, CDCA4, C17orf67, RPL36AP45, HSPA8P1, SMKR1, H2BC19P, FOXM1, RAB8A, ZC3H3, CCDC86, BCL2L12, LY6K, KNSTRN, BYSL, TUBB6, PLCB3, FJX1, CDKN3, CBY3, KIF20A, MAP7D1,
PSMB2, CANT1, UBE2S, GNG5, TOR1A, AP2A1, NOL6, SGTA, KIF3C, MELK, CTD-2207O23.10, TOMM34, ZDHHC18, CCNB2, SRP9P1, PPP2R5D, DIAPH1, AC006011.4, INCENP, DDX27, RUMY2, LLFOS-48D6.2, AXL, GSPT1, GPAT2,
RRS1, NUTF2, RUVBL2, GAPDH, PNPLA2, LASP1, DNAAF5, SLC37A2, TGFB1, FANCG, FNDC10, CKAP2L, SKA3, CDC34, RP11-77K12.1, RANGAP1, DNMT1, PPARD, AL021546.6, TRMT61A, KPNA2, RP11-174O3.1, RP11-73M18.2, MAP1LC3B2, BORCS8-MEF2B,
TAF6, VCP, GNRHR2P1, IFRD2, ABCF1, TMEM250, KRT19P1, E2F8, GNA12, LRRC26, NHLRC1, RP11-109L13.1, IPO5, HSD3B1, RPL10P15, SPMAP2L, LRRC59, AC005722.4, DDA1, C3orf36, HMSD, RP11-60C6.5, RP11-234B24.6, KRT8P8, BOP1,
GTSE1, TUBB3, PKN3, PEG10, RRM2, ST6GALNAC4, RP11-34P1.2, CKAP5, ADISSP, HNRNPUL1, MEIS3P2, RP11-126F18.2, TUBA1B, RLN2, IRAK1, GPR150, ILF2, SART1, NCKIPSD, PAK1IP1, CXorf49, CXorf49B, FTSJ1, PARP4P2, LSM2
